PMC10043000-41598 2023 30904 MOESM1 ESM.docx-1-Down-regulated DEGs 6
Homo sapiens, Enrichr library Rummagene signatures

Study: PMC10043000
Set type: gene sets mined from supplementary tables of open-access papers
Resource: https://rummagene.com/

Labelled down (50):
- CDC42 (cell division cycle 42)
- ZMYND11 (zinc finger MYND-type containing 11)
- CALB1 (calbindin 1)
- UQCRFS1 (ubiquinol-cytochrome c reductase, Rieske iron-sulfur polypeptide 1)
- IPO7 (importin 7)
- KARS1 (lysyl-tRNA synthetase 1)
- RPA3 (replication protein A3)
- TSR1 (TSR1 ribosome maturation factor)
- SLIT3 (slit guidance ligand 3)
- NDN (necdin, MAGE family member)
- SLC67A2 (solute carrier family 67 member 2)
- PRKCZ (protein kinase C zeta)
- SNCA (synuclein alpha)
- UQCRFS1P1 (ubiquinol-cytochrome c reductase, Rieske iron-sulfur polypeptide 1 pseudogene 1)
- NCOA4 (nuclear receptor coactivator 4)
- FADS3 (fatty acid desaturase 3)
- MFF (mitochondrial fission factor)
- KIFAP3 (kinesin associated protein 3)
- NPTX2 (neuronal pentraxin 2)
- NRN1 (neuritin 1)
- PARP2 (poly(ADP-ribose) polymerase 2)
- NSA2 (NSA2 ribosome biogenesis factor)
- MTPAP (mitochondrial poly(A) polymerase)
- PGM3 (phosphoglucomutase 3)
- GUCY1B1 (guanylate cyclase 1 soluble subunit beta 1)
- PGAP4 (post-GPI attachment to proteins GalNAc transferase 4)
- DECR1 (2,4-dienoyl-CoA reductase 1)
- MKRN1 (makorin ring finger protein 1)
- MKRN4P (makorin ring finger protein 4, pseudogene)
- SST (somatostatin)
- COPS7A (COP9 signalosome subunit 7A)
- ATXN10 (ataxin 10)
- EEF1A2 (eukaryotic translation elongation factor 1 alpha 2)
- RGS2 (regulator of G protein signaling 2)
- NRIP3 (nuclear receptor interacting protein 3)
- UBL3 (ubiquitin like 3)
- VSNL1 (visinin like 1)
- ATP5F1B (ATP synthase F1 subunit beta)
- GLIPR1 (GLI pathogenesis related 1)
- NPY5R (neuropeptide Y receptor Y5)
- UNC13B (unc-13 homolog B)
- ATP6V0B (ATPase H+ transporting V0 subunit b)
- RASA1 (RAS p21 protein activator 1)
- TMEM14A (transmembrane protein 14A)
- FIG4 (FIG4 phosphoinositide 5-phosphatase)
- CTSB (cathepsin B)
- SLC25A3 (solute carrier family 25 member 3)
- FABP3 (fatty acid binding protein 3)
- STAT4 (signal transducer and activator of transcription 4)
- FCER1G (Fc epsilon receptor Ig)
